microRNA set: Downstream signaling of activated FGFR2
Species: Homo sapiens
Database: miEAA, miRPathDB Reactome mature

microRNAs (25):
hsa-miR-126-3p, hsa-miR-139-5p, hsa-miR-140-5p, hsa-miR-143-3p, hsa-miR-200b-3p, hsa-miR-200c-3p, hsa-miR-218-1-3p, hsa-miR-27a-3p, hsa-miR-302a-5p, hsa-miR-3143, hsa-miR-376c-3p, hsa-miR-429, hsa-miR-433-3p, hsa-miR-4632-3p, hsa-miR-4643, hsa-miR-466, hsa-miR-4789-3p, hsa-miR-483-3p, hsa-miR-503-5p, hsa-miR-543, hsa-miR-548b-3p, hsa-miR-622, hsa-miR-6716-5p, hsa-miR-6826-5p, hsa-miR-7109-3p
